Organism: Homo sapiens
Source: Alliance of Genome Resources disease annotations
Evidence codes: IAGP association of genotype and phenotype

Associated genes (1):
- TXNRD2 (thioredoxin reductase 2): implicated, IAGP

Disease: glucocorticoid deficiency 5
A familial glucocorticoid deficiency that has material basis in homozygous mutation in the TXNRD2 gene on chromosome 22q11.
Identifier: DOID:0061244
Synonyms: GCCD5; TXNRD2-related condition
Parent terms: is a autosomal recessive disease; is a familial glucocorticoid deficiency; is a Adrenal Insufficiency
